Organism: Homo sapiens
Source: miEAA, GO Annotations indirect mature

microRNAs (65):
hsa-miR-100-5p, hsa-miR-101-3p, hsa-miR-105-5p, hsa-miR-106b-5p, hsa-miR-10a-5p, hsa-miR-10b-5p, hsa-miR-124-3p, hsa-miR-1250-3p, hsa-miR-136-5p, hsa-miR-1537-5p, hsa-miR-15a-5p, hsa-miR-15b-5p, hsa-miR-16-5p, hsa-miR-17-5p, hsa-miR-18a-5p, hsa-miR-192-5p, hsa-miR-195-5p, hsa-miR-20a-5p, hsa-miR-20b-5p, hsa-miR-215-5p, hsa-miR-3156-3p, hsa-miR-32-5p, hsa-miR-323a-3p, hsa-miR-335-5p, hsa-miR-339-5p,
hsa-miR-342-3p, hsa-miR-3671, hsa-miR-375-3p, hsa-miR-377-3p, hsa-miR-4282, hsa-miR-4301, hsa-miR-4524b-3p, hsa-miR-4718, hsa-miR-4742-3p, hsa-miR-4768-5p, hsa-miR-4775, hsa-miR-4789-3p, hsa-miR-483-3p, hsa-miR-4999-5p, hsa-miR-519d-3p, hsa-miR-532-3p, hsa-miR-548a-3p, hsa-miR-548ar-3p, hsa-miR-548az-3p, hsa-miR-548e-3p, hsa-miR-548f-3p, hsa-miR-5571-5p, hsa-miR-5582-3p, hsa-miR-590-3p, hsa-miR-607,
hsa-miR-616-3p, hsa-miR-630, hsa-miR-6732-3p, hsa-miR-6771-3p, hsa-miR-6817-3p, hsa-miR-6833-3p, hsa-miR-6873-3p, hsa-miR-7110-3p, hsa-miR-7702, hsa-miR-7853-5p, hsa-miR-8485, hsa-miR-885-5p, hsa-miR-92a-3p, hsa-miR-92b-3p, hsa-miR-93-5p

microRNA set: platelet activating factor metabolic process (GO:0046469)
